Organism: Mus musculus
Source: miEAA, miRPathDB GO Biological process mature

microRNAs (4):
mmu-miR-207, mmu-miR-337-3p, mmu-miR-344-3p, mmu-miR-344c-3p

microRNA set: N-terminal protein amino acid modification
